# TORC2 signaling

Organism: Candidozyma auris
Source: Gene Ontology annotations
Aspect: biological process
Evidence codes: IEA electronic annotation

A series of intracellular molecular signals mediated by TORC2; TOR (rapamycin-insensitive companion of TOR) in complex with at least Rictor (regulatory-associated protein of TOR), or orthologs of, and other signaling components.

Genes annotated directly (2):
- B9J08_002083: acts upstream of or within, IEA
- B9J08_003922: acts upstream of or within, IEA

Identifier: GO:0038203
Synonyms: TORC2 signal transduction
Parent terms: is a TOR signaling
